Acylamino-acid-releasing enzyme (APEH)
Therapeutic Target Database, literature-reported target

Gene: APEH
Synonyms: Oxidized protein hydrolase; OPH; DNF15S2 protein; Acylpeptide hydrolase; Acylaminoacyl-peptidase; Acyl-peptide hydrolase; APH; APEH; AARE
Class: Peptidase
EC number: EC 3.4.19.1
Function: This enzyme catalyzes the hydrolysis of the N-terminal peptide bond of an N-acetylated peptide to generate an N- acetylated amino acid and a peptide with a free N-terminus. It preferentially cleaves off Ac-Ala, Ac-Met and Ac-Ser.

Drugs by highest clinical status
Investigative: ARI-3099 (inhibitor)
